Organism: Homo sapiens
Source: miEAA, NPInter mature

microRNAs (7):
- hsa-miR-3122
- hsa-miR-372-3p
- hsa-miR-1302
- hsa-miR-3168
- hsa-miR-4298
- hsa-miR-4263
- hsa-miR-148a-3p

microRNA set: ZNF737
